Relations of Homo sapiens NYNRIN in curated interaction databases, through Pathway Commons

NYNRIN interacts with AGPS (BioGRID) [PMID 34079125]; AGTPBP1 (IntAct/BioGRID) [PMID 16713569]; CDH8 (IntAct/BioGRID) [PMID 28514442, 33961781]; CELF1 (BioGRID) [PMID 29395067]; CRYAA (BioGRID) [PMID 33961781]; CRYAB (IntAct/BioGRID) [PMID 26186194, 28514442, 33961781]; DCAF4 (BioGRID) [PMID 37689310]; DUSP16 (BioGRID) [PMID 33961781]; FAM120A (BioGRID) [PMID 29395067]; FAM120C (BioGRID) [PMID 29395067]; FAM167A (IntAct/BioGRID) [PMID 28514442, 33961781]; FBXW5 (BioGRID) [PMID 37689310]; FKBP5 (BioGRID) [PMID 35271311]; GNB2 (BioGRID) [PMID 37689310]; MOV10 (BioGRID) [PMID 29395067]; PCM1 (BioGRID) [PMID 34079125]; PTGES3 (BioGRID) [PMID 33961781, 35271311]; RBPMS (BioGRID) [PMID 25416956]; RET (BioGRID) [PMID 34079125]; SAV1 (IntAct/BioGRID) [PMID 24255178]; STAU1 (BioGRID) [PMID 29395067]; TRIM52 (BioGRID) [PMID 33961781]; UBQLN2 (BioGRID) [PMID 33277362]; ZC3H7A (BioGRID) [PMID 29395067]; ZFP36 (BioGRID) [PMID 29395067].